determination of digestive tract left/right asymmetry
Danio rerio, Gene Ontology annotations

Determination of the asymmetric location of various parts of the digestive tract with respect to the left and right halves of the organism. The digestive tract is the anatomical structure through which food passes and is processed.

Identifier: GO:0071907
Synonyms: determination of gut left/right asymmetry; determination of left/right asymmetry of the digestive tract
Parent terms: is a determination of left/right symmetry; part of digestive tract development
Child terms with annotated genes: determination of intestine left/right asymmetry (3)
Aspect: biological process
Evidence codes: IDA direct assay; IMP mutant phenotype

Genes annotated directly (7):
- spaw (southpaw): acts upstream of or within, IMP PMID:24212328
- septin6 (septin 6): acts upstream of or within, IMP PMID:24469395
- nphp4 (nephronophthisis 4): acts upstream of or within, IMP PMID:22550138
- hspb12 (heat shock protein, alpha-crystallin-related, b12): acts upstream of or within, IMP PMID:24140541
- gpr22a (G protein-coupled receptor 22a): acts upstream of or within, IMP PMID:25335082
- rargb (retinoic acid receptor, gamma b): acts upstream of or within, IMP PMID:22982668
- pitx2 (paired-like homeodomain 2): acts upstream of or within, IDA PMID:10662647

Further genes annotated to more specific terms (3):
cc2d1a, hand2, ikzf5
